TG(22:1(13Z)/18:4(6Z,9Z,12Z,15Z)/20:3n6)
Homo sapiens, Harmonizome dataset HMDB Metabolites of Enzymes

Link: http://www.hmdb.ca/metabolites/HMDB51821
Set type: metabolite
Association: protein-metabolite associations by manual literature curation
Measurement: association by literature curation

Genes (34):
- APOA1 (apolipoprotein A1)
- APOA4 (apolipoprotein A4)
- APOA5 (apolipoprotein A5)
- APOB (apolipoprotein B)
- APOC3 (apolipoprotein C3)
- APOE (apolipoprotein E)
- CD36 (CD36 molecule (CD36 blood group))
- CEL (carboxyl ester lipase)
- CES1 (carboxylesterase 1)
- CETP (cholesteryl ester transfer protein)
- CPT1A (carnitine palmitoyltransferase 1A)
- CPT1B (carnitine palmitoyltransferase 1B)
- CPT2 (carnitine palmitoyltransferase 2)
- DGAT1 (diacylglycerol O-acyltransferase 1)
- DGAT2 (diacylglycerol O-acyltransferase 2)
- LIPA (lipase A, lysosomal acid type)
- LIPC (lipase C, hepatic type)
- LIPE (lipase E, hormone sensitive type)
- LIPF (lipase F, gastric type)
- LIPG (lipase G, endothelial type)
- LPL (lipoprotein lipase)
- MGLL (monoglyceride lipase)
- MOGAT1 (monoacylglycerol O-acyltransferase 1)
- MOGAT2 (monoacylglycerol O-acyltransferase 2)
- MOGAT3 (monoacylglycerol O-acyltransferase 3)
- MTTP (microsomal triglyceride transfer protein)
- P4HB (prolyl 4-hydroxylase subunit beta)
- PLB1 (phospholipase B1)
- PNLIP (pancreatic lipase)
- PNLIPRP1 (pancreatic lipase related protein 1)
- PNLIPRP2 (pancreatic lipase related protein 2 (gene/pseudogene))
- PNPLA3 (patatin like domain 3, 1-acylglycerol-3-phosphate O-acyltransferase)
- PNPLA4 (patatin like domain 4, phospholipase and triacylglycerol lipase)
- SLC27A1 (solute carrier family 27 member 1)
